G-quadruplex DNA binding
Candida dubliniensis CD36, Gene Ontology annotations

Binding to G-quadruplex DNA structures, in which groups of four guanines adopt a flat, cyclic Hoogsteen hydrogen-bonding arrangement known as a guanine tetrad. The stacking of guanine tetrads results in G-quadruplex DNA structures. G-quadruplex DNA can form under physiological conditions from some G-rich sequences, such as those found in telomeres, immunoglobulin switch regions, gene promoters, fragile X repeats, and the dimerization domain in the human immunodeficiency virus (HIV) genome.

Identifier: GO:0051880
Synonyms: G quadruplex DNA binding; G quartet DNA binding; G-DNA binding; G-quartet DNA binding; quadruplex DNA binding; tetraplex DNA binding
Parent terms: is a DNA binding
Aspect: molecular function
Evidence codes: IEA electronic annotation

Genes annotated directly (1):
- RAY38 (uncharacterized protein): enables, IEA
